# pancreatic agenesis 1

Organism: Mus musculus
Source: Alliance of Genome Resources disease annotations
Evidence codes: IEA electronic annotation

A pancreatic agenesis characterized by intrauterine growth retardation that has material basis in homozygous or compound heterozygous mutation in the PDX1 gene on chromosome 13q12.

Associated genes (1):
- Pdx1 (pancreatic and duodenal homeobox 1): implicated via orthology, IEA based on PDX1 (Hsa)

Identifier: DOID:0061003
Synonyms: PAGEN1
Parent terms: is a autosomal recessive disease; is a pancreatic agenesis
